# GO0045121 membrane raft

Organism: Rattus norvegicus
Source: miEAA, miRWalk GO mature

microRNAs (8):
- rno-miR-29b-3p
- rno-miR-124-3p
- rno-miR-29c-3p
- rno-miR-128-3p
- rno-miR-146a-5p
- rno-miR-1-3p
- rno-miR-29a-3p
- rno-miR-21-5p
